# ELK1 (ETS transcription factor ELK1)

Organism: Homo sapiens
Source: ChEA3 tissue library, hematopoietic
Content: genes co-expressed with the factor in samples of this tissue

Co-expressed genes (300):
TRAF7, NELFB, PRRC2A, ZNF598, ATXN2L, DCAF15, KHSRP, SDF4, SLC4A2, BAG6, SF3A2, RPS2, SCAF1, ZNF768, NACC1, ERF, EIF4H, SCYL1, EEF2, HNRNPL, ACTN4, CCDC106, MAZ, NSMF, GANAB,
VARS1, RALY, HMGA1, ZNF777, DVL1, DGCR2, YKT6, PGAP6, SENP3, RBM42, FURIN, PTBP1, PKN1, PSMD3, HIRA, ANAPC2, MGAT4B, AKT1, ARHGDIA, SCRIB, U2AF2, HNRNPUL1, ESRRA, UBE2M, RP11-343C2.11,
FBXL19, MTA1, TMUB1, LONP1, EIF5A, SND1, KDM5C, USP20, TRIM28, CLPTM1, GNB2, RAVER1, ARHGEF2, SNAPC2, DNM2, DAZAP1, APH1A, GJD3, TSC22D4, USP5, UBE2S, RAB35, PPP6R1, PIEZO1, KLF16,
CARM1, HDGF, SART1, MTA2, ATAD3A, NDOR1, CALM3, HSF1, YBX1, PRR12, TTLL12, INPPL1, SEC61A1, LRRC59, NEURL4, MTSS2, EIF4G1, OPLAH, TELO2, RAC3, ESYT1, PRPF19, SH3BP5L, LRFN4, RAB5C,
ATXN7L3, PCYT2, NUCB1, HNRNPUL2-BSCL2, ZBTB12, PLEKHM2, CNOT3, REXO1, PBX2, EIF4A1, ATP1A1, TMEM250, GATAD2A, SREBF2, SREBF1, ABHD16B, EMD, FDXR, SLC1A5, SSBP4, CHPF2, STK40, CAPN15, IRAK1, AP1S1,
GSK3A, CSNK1G2, NFKBIL1, NFE2L1, RPS2P5, ZNF865, SESN2, SLC39A7, PPAN-P2RY11, GNB1, CIC, SLC52A2, NOP9, TMEM129, RCC2, ICAM5, INO80E, UBALD1, PIM1, MARK2, SURF4, DPP7, ATP2A2, WDTC1, PNPLA2,
HYOU1, CEP131, CAPN1, AP3D1, LRP5, CORO1B, ILF3, DDX54, RPL28, TMEM259, SLC2A4RG, LMNB2, PPP1R9B, CHTF8, TGFB1, GRINA, ISY1-RAB43, PCBP1, PCSK4, GTF2H4, FSCN1, ATN1, ECI1, LMF2, NUP210,
SBNO2, IMPDH1, HNRNPK, LTBP4, SEPTIN5, TLE5, UNC13D, FLNA, GRK6, H2AX, ABHD17A, MAF1, PCNX3, G6PD, UPF1, ARFGAP1, WDR5, KLHL17, USP19, CHMP4B, SPINDOC, TMEM102, FZR1, ZNF787, RP11-958N24.1,
SLC7A5, CLCN7, CDC34, CLUH, NCOR2, INTS1, SBF1, SF3A1, LSM14B, ABL1, LAMP1, RPL7A, FBXW5, ZDHHC8, DLST, SZRD1, GOLGA2P7, CENPB, ARF5, LASP1, MAP7D1, PPDPF, POM121, PNPLA6, FBRS,
CHERP, UBTF, PRELID1, KIFC1, CCAR2, TLN1, BOP1, CFL1, CPSF1, CPTP, DDIT4, RPS8, RPL23AP42, INO80B-WBP1, MTCH1, SMG5, USF2, ISOC2, CCDC71L, PTPN23, HMGA1P1, NCLN, VAT1, RPL6, TAOK2,
EGLN2, AC005943.2, RAB40C, KISS1R, RP11-1212A22.1, BTBD2, DGKZ, RP11-805F19.4, ARVCF, ATP6AP1, PFKL, P4HB, MSN, DNAJC5, ZNF316, SLC35B2, HK1, CYC1, STRN4, LDB1, YDJC, MAST2, PHRF1, DDX39B, PFN1,
CBARP, CLASRP, RP11-5A19.5, RHOT2, ATP13A1, FKBP8, PYCR1, ZC3H3, MYH9, POLDIP2, ACADVL, TBC1D9B, SRRT, RPL4, TBL3, KRABD3, RPL10A, CPLANE2, NOP53, PKD1P1, SH3GLB2, LZTS2, DYNLL2, CTU1, NRROS
